Disease: Popov-Chang syndrome
Species: Mus musculus
Database: Alliance of Genome Resources disease annotations
Description: An autosomal dominant intellectual developmental disorder characterized by global developmental delay and impaired intellectual development with poor or absent speech that has material basis in heterozygous mutation in the YWHAZ gene on chromosome 8q22.
Identifier: DOID:0070709
Synonyms: NEDISDF; neurodevelopmental disorder with impaired speech and dysmorphic features; POPCHAS
Parent terms: is a autosomal dominant intellectual developmental disorder; is a speech disorder
Evidence codes: IEA electronic annotation

Associated genes (1):
- Ywhaz (tyrosine 3-monooxygenase/tryptophan 5-monooxygenase activation protein, zeta polypeptide): implicated via orthology, IEA based on YWHAZ (Hsa)
